Organism: Homo sapiens
Source: DSigDB
Evidence: text mining of abstracts

Genes named with it (1):
- HTT (huntingtin): PMID 22451652, 23776432, 20889976, 23706649, 20829432

Compound: Endabuse
